# Interleukin receptor SHC signaling

Organism: Homo sapiens
Source: Harmonizome dataset Reactome Pathways 2024
Set type: pathway
Association: protein-pathway associations from curated pathways
Measurement: association by literature curation

Genes (26):
- PIK3CD (phosphatidylinositol-4,5-bisphosphate 3-kinase catalytic subunit delta)
- INPPL1 (inositol polyphosphate phosphatase like 1)
- CSF2RA (colony stimulating factor 2 receptor subunit alpha)
- IL5 (interleukin 5)
- IL2RA (interleukin 2 receptor subunit alpha)
- IL3 (interleukin 3)
- SOS1 (SOS Ras/Rac guanine nucleotide exchange factor 1)
- PIK3CB (phosphatidylinositol-4,5-bisphosphate 3-kinase catalytic subunit beta)
- INPP5D (inositol polyphosphate-5-phosphatase D)
- GRB2 (growth factor receptor bound protein 2)
- IL2 (interleukin 2)
- PTPN6 (protein tyrosine phosphatase non-receptor type 6)
- PIK3R1 (phosphoinositide-3-kinase regulatory subunit 1)
- IL3RA (interleukin 3 receptor subunit alpha)
- PIK3CA (phosphatidylinositol-4,5-bisphosphate 3-kinase catalytic subunit alpha)
- PIK3R3 (phosphoinositide-3-kinase regulatory subunit 3)
- JAK3 (Janus kinase 3)
- IL2RG (interleukin 2 receptor subunit gamma)
- IL5RA (interleukin 5 receptor subunit alpha)
- CSF2RB (colony stimulating factor 2 receptor subunit beta)
- PIK3R2 (phosphoinositide-3-kinase regulatory subunit 2)
- JAK1 (Janus kinase 1)
- GAB2 (GRB2 associated binding protein 2)
- JAK2 (Janus kinase 2)
- IL2RB (interleukin 2 receptor subunit beta)
- SHC1 (SHC adaptor protein 1)

Link: https://reactome.org/PathwayBrowser/#/R-HSA-912526
